Compounds and their targets, Probes & Drugs
Organism: Homo sapiens
Each line gives the genes, then the name.

EGFR (biochemical pActivity 7.32) -> EGFR ligand-9
EGFR (biochemical pActivity 7.32); LRRK2 (biochemical pActivity 8.81) -> CZC-54252
EGFR (biochemical pActivity 7.35) -> Os30
EGFR (biochemical pActivity 7.46) -> EGFR mutant-IN-2
EGFR (biochemical pActivity 7.46) -> PD217800
EGFR (biochemical pActivity 7.46); ERBB2 (biochemical pActivity 9.0) -> PD082259
EGFR (biochemical pActivity 7.5) -> GW689066
EGFR (biochemical pActivity 7.5); ERBB2 (biochemical pActivity 7.92) -> GW799251X
EGFR (biochemical pActivity 7.51) -> PD082272
EGFR (biochemical pActivity 7.52) -> PD085138
EGFR (biochemical pActivity 7.52); ERBB2 (biochemical pActivity 7.44) -> GW659893X
EGFR (biochemical pActivity 7.54; cellular pActivity 6.92) -> PD081131
EGFR (biochemical pActivity 7.56; cellular pActivity 7.92) -> PD081676
EGFR (biochemical pActivity 7.58) -> EGFR-IN-11
EGFR (biochemical pActivity 7.6) -> EGFR-IN-69
EGFR (biochemical pActivity 7.62); BTK (covalent; biochemical pActivity 9.33; cellular pActivity 9.33) -> PD170011
EGFR (biochemical pActivity 7.62); ERBB2 (biochemical pActivity 7.92); ERBB4 (inhibitor; covalent; biochemical pActivity 7.18) -> PD195238
EGFR (biochemical pActivity 7.62; cellular pActivity 7.62) -> EAI001
EGFR (biochemical pActivity 7.63; cellular pActivity 7.64); FADS1 (biochemical pActivity 7.96); LCK (cellular pActivity 4.3) -> N-(3-chlorophenyl)quinazolin-4-amine
EGFR (biochemical pActivity 7.64) -> EGFR-IN-9
EGFR (biochemical pActivity 7.64); BTK (covalent; biochemical pActivity 7.3; cellular pActivity 7.31); TEC (biochemical pActivity 7.66) -> PD235453
EGFR (biochemical pActivity 7.65) -> HG-14-10-04
EGFR (biochemical pActivity 7.7); LCK (cellular pActivity 6.0) -> PD181692
EGFR (biochemical pActivity 7.71; cellular pActivity 7.97) -> PD172017
EGFR (biochemical pActivity 7.74; cellular pActivity 7.8); ALK (biochemical pActivity 8.01; cellular pActivity 9.0) -> PD134128
EGFR (biochemical pActivity 7.77; cellular pActivity 8.0) -> EGFR-IN-47
EGFR (biochemical pActivity 7.8); BTK (covalent; biochemical pActivity 9.82; cellular pActivity 9.82) -> PD169993
EGFR (biochemical pActivity 7.81) -> PD128658
EGFR (biochemical pActivity 7.81) -> ZX-29
EGFR (biochemical pActivity 7.82) -> PD082720
EGFR (biochemical pActivity 7.85; cellular pActivity 7.85) -> PD182804
EGFR (biochemical pActivity 7.86); BTK (covalent; biochemical pActivity 9.11; cellular pActivity 8.75) -> PD169882
EGFR (biochemical pActivity 7.88; cellular pActivity 8.0) -> MS9449
EGFR (biochemical pActivity 7.89) -> iGePhos1
EGFR (biochemical pActivity 7.89); BTK (covalent; biochemical pActivity 9.59; cellular pActivity 9.59) -> PD169996
EGFR (biochemical pActivity 7.9); ERBB2 (biochemical pActivity 6.01) -> PD080672
EGFR (biochemical pActivity 7.92) -> PD083817
EGFR (biochemical pActivity 7.92) -> BI-8128
EGFR (biochemical pActivity 7.92); BTK (covalent; biochemical pActivity 9.02; cellular pActivity 9.02) -> PD170009
EGFR (biochemical pActivity 7.94; cellular pActivity 8.26) -> PD081237
